Transmembrane protein: seven transmembrane receptor: srbc
Caenorhabditis elegans, WormCat

Genes (70):
srbc-77, srbc-44, srbc-40, srbc-36, srbc-68, srbc-84, srbc-78, srbc-41, srbc-25, srbc-16, srbc-71, srbc-59, srbc-61, srbc-30, srbc-57, srbc-17, srbc-38, srbc-22, srbc-48, srbc-33, srbc-29, srbc-21, srbc-66, srbc-54, srbc-11,
srbc-42, srbc-31, srbc-75, srbc-8, srbc-83, srbc-56, srbc-43, srbc-55, srbc-67, srbc-37, srbc-49, srbc-51, srbc-76, srbc-79, srbc-62, srbc-6, srbc-1, srbc-63, srbc-58, srbc-27, srbc-7, srbc-12, srbc-34, srbc-70, srbc-14,
srbc-10, srbc-82, srbc-45, srbc-32, srbc-9, srbc-5, srbc-39, srbc-19, srbc-2, srbc-24, srbc-50, srbc-81, srbc-20, srbc-3, srbc-64, srbc-13, srbc-65, srbc-26, srbc-60, srbc-23
